Organism: Homo sapiens
Source: Enrichr library DepMap CRISPR GeneDependency CellLines 2023
Set type: genes whose CRISPR knockout reduces the fitness of a cancer cell line
Resource: https://depmap.org/

Genes (581):
ABRAXAS1, ACR, ACTR1B, ADAMTSL5, ADH5, ADRM1, AGAP2, AIMP2, AKR1D1, AKTIP, ALG10, AMBRA1, ANKIB1, ANTXRL, APBA2, APC, APH1A, APIP, AR, ARAP3, ARF1, ARHGAP30, ARHGEF5, ARID1B, ARID2,
ARID5A, ARMC10, ARMC5, ARTN, ASB6, ATP23, ATP5IF1, ATP5MC1, ATP5MC2, ATP5PO, ATXN2, AURKAIP1, AXDND1, B4GALNT3, B4GALT6, BAP1, BARD1, BCDIN3D, BIRC6, BLTP2, BMPR1A, BMPR2, BNIP3, BRCA2, BRD7,
BRI3, BRIP1, BSCL2, BTAF1, BTBD7, C10orf95, C1orf122, C1orf52, C1orf56, C1QBP, C21orf58, C2orf68, CA5A, CAD, CADM4, CAMSAP2, CARF, CASC3, CCDC38, CCDC47, CCL26, CCL27, CCNB1IP1, CCNC, CCNE2,
CCNP, CD276, CD36, CDC42SE1, CDCA3, CDIN1, CDK2AP2, CENPX, CEP290, CEP295, CEP350, CHCHD10, CHCHD3, CHD2, CHRM4, CHRNG, CHTF18, CHTF8, CITED2, CITED4, CKS2, CLEC12A, CLK2, CNTN1, COA5,
COASY, COG6, COIL, COQ2, COQ5, COX10, COX4I1, COX5B, COX6B1, COX6C, COXFA4, CPAMD8, CPLANE2, CPOX, CRACD, CRBN, CRLF3, CS, CTBP2, CTDNEP1, CTXN1, DAZAP1, DCAKD, DDA1, DDIT3,
DDX28, DDX39A, DENND2D, DET1, DHX30, DLST, DNAJA1, DNAJA2, DNAJB6, DNAJC30, DNM3, DPH6, DPM3, DPP7, DPY30, DRAP1, DSTN, DTD2, DUXA, DVL1, DYNLT3, E2F1, EAF1, ECH1, EDEM3,
EEF1A1, EFNA3, EIF3K, EIF4ENIF1, EIF5B, ELAVL2, ELL2, ELOA, ELOF1, ENDOG, ENPP3, ENSA, EPM2AIP1, EPOP, ERCC6L2, ESCO2, EXOC8, EYA3, FAAP100, FAAP20, FAM161A, FAM171A2, FAM177A1, FAM186A, FAM222B,
FAM229A, FANCD2, FANCF, FANCI, FANCL, FANCM, FCER1A, FCGR1A, FCGR2B, FDX1, FFAR4, FIS1, FOSL1, FOXA1, FOXK1, FPGS, FUT4, FXYD1, GADD45GIP1, GART, GATB, GBX2, GCSH, GET4, GFM1,
GGTLC1, GIGYF2, GIT1, GLRX5, GLTP, GMNN, GNB2, GOSR1, GPATCH3, GPR34, GPRC5A, GPX8, GRAP, GSDMB, H1-2, H2AC21, H2AC25, H2AC7, H2AC8, H3-4, H3C11, H3C4, H4C3, H4C8, HAPLN2,
HAPSTR1, HECTD3, HEXIM1, HIGD2A, HNRNPA0, HNRNPA1, HNRNPA2B1, HOXA9, HOXB5, HOXC13, HSD17B10, HSD17B12, HSD17B4, HSF1, IGFBP3, IGLON5, IL17C, IL17D, IL9R, INAFM1, INHBE, INS, INSR, INTS15, INTS4,
IPPK, IREB2, IRF2BP1, ITM2B, ITPR3, KATNB1, KCNJ9, KDM5C, KDM8, KIF2B, KLHL11, KLRC2, KMT2D, KNTC1, KRT31, KRT8, KRTAP10-9, KRTAP21-1, KRTAP4-9, KRTAP5-1, KRTAP5-3, KRTAP9-6, LAMTOR4, LCE1F, LCE2C,
LCN8, LDB1, LENG1, LENG8, LGALS9, LIAS, LIG1, LIX1L, LMBR1L, LMNA, LMTK1, LRCH4, LSM14A, LYPLA1, MAFF, MAPKAPK5, MAST2, MBLAC1, MBTD1, MBTPS2, MDM2, MDM4, MED19, MED23, MED24,
METTL15, METTL17, MIEF1, MINDY2, MIP, MKRN1, MLX, MORC2, MPHOSPH8, MPV17L2, MRM3, MRPL17, MRPL19, MRPL22, MRPL23, MRPL3, MRPL42, MRPL48, MRPL50, MRPL9, MRPS2, MRPS25, MRPS26, MRPS28, MRPS33,
MRPS35, MRPS6, MTFMT, MTMR4, MYO1G, MYO1H, MYSM1, NAA30, NAA38, NAMPT, NASP, NDUFA13, NDUFA2, NDUFA6, NDUFAF3, NDUFAF6, NDUFB1, NDUFB4, NDUFS3, NDUFV1, NFATC2IP, NFKBIE, NFYA, NOL3, NOTUM,
NPAS3, NPM1, NSMCE4A, NUDT16L1, NUDT17, NUDT8, NUP35, OAZ1, ODF1, OTUB1, PAQR6, PARP1, PARS2, PCMTD1, PDCL2, PDE12, PDE4D, PDS5A, PDZD4, PDZK1, PEAR1, PFAS, PGAP6, PI4K2A, PIGY,
PIK3CA, PIM3, PLEKHM1, PMEL, PNISR, PNKP, POGZ, POLG, POLG2, POLM, POM121, POT1, PPA2, PPIH, PPM1D, PPM1G, PRG4, PRORP, PRPF39, PRR12, PRRC2A, PRRC2C, PRUNE1, PSMG1, PSPC1,
PTBP1, PTOV1, PTP4A1, QRSL1, RAB10, RAB11A, RAP2B, RBM10, RCOR2, RDM1, REEP4, RELN, RFC1, RHBDF1, RHOF, RICTOR, RIF1, RILP, RILPL1, RIT1, RNF11, RNF168, RNH1, RPE65, RPIA,
RPL13A, RPL15, RPL21, RPL22L1, RPL23A, RPL35A, RPL36A, RPL6, RPL7L1, RPS10, RPS2, RPS6KA1, RPSA, RPUSD4, RRAGA, RRN3, RSRC2, RTN4IP1, SACK1D, SAFB, SAMD4B, SAP130, SCAF1, SCAF11, SCARF1,
SCNM1, SCYL3, SEMA6B, SERINC4, SFN, SFTPB, SHLD1, SINHCAF, SLC16A4, SLC19A2, SLC25A38, SLC25A41, SLC25A5, SLC33A1, SLC7A1, SLIRP, SLX4, SMAD4, SMAD7, SMARCA2, SMARCD1, SMG1, SMG8, SMIM7, SMTN,
SNED1, SNRPD3, SNX19, SNX6, SNX9, SOS1, SOWAHC, SOX4, SP1, SPINK1, SPRR1B, SREK1IP1, SRSF9, ST3GAL1, STAMBP, STARD7, STK3, SULT1C3, SUMO1, SUMO2, SUZ12, TAF4, TAF9, TAMALIN, TBX3,
TCF25, TECR, TEDC2, TEKT4, TFAP2A, TFAP4, THBS3, THUMPD1, TIMM17A, TIMM50, TIMMDC1, TIPRL, TJAP1, TLCD1, TMEM127, TMEM216, TMEM41B, TMEM92, TMT1A, TOR2A, TOX4, TPCN2, TRIM28, TRIM46, TRIM9,
TRNAU1AP, TSPAN31, TUBA3C, TUBB4B, TUBD1, TUFM, TUFT1, TYW1B, UBAP2L, UBC, UBE2H, UBE2J2, UBE2Q1, UBE4B, UBR5, UCHL5, UGP2, UMPS, UNC50, UQCRB, USP17L10, VCF2, VOPP1, VPS53, VPS54,
VTI1B, VTN, WAPL, WARS2, WDR26, WDR36, WDR70, WDR76, WRN, XAGE3, XRCC2, YEATS2, YME1L1, YWHAG, YWHAZ, ZBTB10, ZBTB39, ZC3H13, ZC3HAV1, ZFR, ZFYVE21, ZMYND8, ZNF235, ZNF408, ZNF410,
ZNF592, ZNF638, ZNF644, ZNF648, ZNF658, ZNRD2

Gene set: 22Rv1
